GO term: positive regulation of growth rate
Species: Rattus norvegicus
Database: Gene Ontology annotations
Description: Any process that increases the rate of growth of all or part of an organism.
Identifier: GO:0040010
Synonyms: up regulation of growth rate; up-regulation of growth rate; upregulation of growth rate
Parent terms: is a regulation of growth rate; is a positive regulation of growth
Aspect: biological process
Evidence codes: IDA direct assay; ISO sequence orthology

Genes annotated directly (4):
- Armc10 (armadillo repeat containing 10): involved in, ISO
- Rftn1 (raftlin lipid raft linker 1): involved in, ISO
- Ghrl (ghrelin and obestatin prepropeptide): involved in, IDA PMID:17033095
- Ahr (aryl hydrocarbon receptor): involved in, ISO
